Organism: Drosophila melanogaster
Source: FlyEnrichr library GO Biological Process GeneRIF Predicted zscore
Set type: genes predicted for the term from their co-expression with genes already linked to it

Genes (104):
- Sec61alpha (Sec61 alpha subunit)
- Indy (I'm not dead yet)
- Alas (Aminolevulinate synthase)
- Idgf6 (Imaginal disc growth factor 6)
- D2hgdh (D-2-hydroxyglutaric acid dehydrogenase)
- whd (withered)
- SREBP (Sterol regulatory element binding protein)
- Gnmt (Glycine N-methyltransferase)
- Nha2 (Na[+]/H[+] hydrogen antiporter 2)
- eas (easily shocked)
- Pdxk (Pyridoxal kinase)
- AkhR (Adipokinetic hormone receptor)
- Myd88 (Myd88)
- Rel (Relish)
- Tango1 (Transport and Golgi organization 1)
- SCOT (Succinyl-CoA:3-ketoacid CoA transferase)
- SdhB (Succinate dehydrogenase, subunit B (iron-sulfur))
- Lsd-2 (Lipid storage droplet-2)
- fbl (fumble)
- Iris (iris)
- SLC22A (SLC22A family member)
- Rift (Riboflavin transporter)
- Fmo-2 (Flavin-containing monooxygenase 2)
- wdp (windpipe)
- modSP (modular serine protease)
- ACC (Acetyl-CoA carboxylase)
- Desat1 (Desaturase 1)
- Men (Malic enzyme)
- Mtpalpha (Mitochondrial trifunctional protein alpha subunit)
- betaTub97EF (beta-Tubulin at 97EF)
- cnc (cap-n-collar)
- Rim2 (Replication in mitochondria 2)
- Tps1 (Trehalose-6-phosphate synthase 1)
- ref(2)P (refractory to sigma P)
- Myo61F (Myosin 61F)
- Gpo1 (Glycerophosphate oxidase 1)
- Rpn10 (Regulatory particle non-ATPase 10)
- ALiX (ALG-2 interacting protein X)
- Khc (Kinesin heavy chain)
- pyd3 (pyd3)
- fon (fondue)
- Sply (Sphingosine-1-phosphate lyase)
- Cyt-b5 (Cytochrome b5)
- Idgf2 (Imaginal disc growth factor 2)
- Acsl (Acyl-CoA synthetase long-chain)
- Fdh (Formaldehyde dehydrogenase)
- Prestin (prestin)
- Apoltp (Apolipoprotein lipid transfer particle)
- Nurf-38 (Nucleosome remodeling factor - 38kD)
- IP3K2 (Inositol 1,4,5-triphosphate kinase 2)
- Atg2 (Autophagy-related 2)
- mmy (mummy)
- Trxr1 (Thioredoxin reductase 1)
- Pi3K59F (Phosphatidylinositol 3-kinase 59F)
- p38b (p38b MAP kinase)
- Scsalpha1 (Succinyl-coenzyme A synthetase alpha subunit 1)
- Idh (Isocitrate dehydrogenase)
- Hnf4 (Hepatocyte nuclear factor 4)
- Mtpbeta (Mitochondrial trifunctional protein beta subunit)
- mino (minotaur)
- Aldh (Aldehyde dehydrogenase)
- tsl (torso-like)
- Idgf4 (Imaginal disc growth factor 4)
- HDAC6 (Histone deacetylase 6)
- v (vermilion)
- bgm (bubblegum)
- Shmt (Serine hydroxymethyl transferase)
- pug (pugilist)
- atl (atlastin)
- mEFTu1 (mitochondrial translation elongation factor Tu 1)
- Gpat4 (Glycerol-3-phosphate acyltransferase 4)
- Sap-r (Saposin-related)
- Lip4 (Lipase 4)
- Gpdh1 (Glycerol-3-phosphate dehydrogenase 1)
- CrzR (Corazonin receptor)
- SPARC (Secreted protein, acidic, cysteine-rich)
- scu (scully)
- Spn42Da (Serpin 42Da)
- Pink1 (PTEN-induced putative kinase 1)
- Ask1 (Apoptotic signal-regulating kinase 1)
- Pfas (Phosphoribosylformylglycinamidine synthase)
- et (eye transformer)
- daw (dawdle)
- SPE (Spatzle-Processing Enzyme)
- Sesn (Sestrin)
- nec (necrotic)
- Atg9 (Autophagy-related 9)
- Sec5 (Secretory 5)
- Mfe2 (peroxisomal Multifunctional enzyme type 2)
- Gk1 (Glycerol kinase 1)
- mAcon1 (Mitochondrial aconitase 1)
- DNaseII (Deoxyribonuclease II)
- PGRP-LC (Peptidoglycan recognition protein LC)
- cathD (cathepsin D)
- Eno (Enolase)
- CG6178 (uncharacterized protein)
- Spn42Dd (Serpin 42Dd)
- foxo (forkhead box, sub-group O)
- Gba1b (Glucocerebrosidase 1b)
- GNBP3 (Gram-negative bacteria binding protein 3)
- Irk1 (Inwardly rectifying potassium channel 1)
- Efr (ER GDP-fucose transporter)
- Lsd-1 (Lipid storage droplet-1)
- Nha1 (Na[+]/H[+] hydrogen antiporter 1)

Gene list: fatty acid beta-oxidation (GO:0006635)
